Hypoplastic toenails
Homo sapiens, Human Phenotype Ontology gene annotations

Underdevelopment of the toenail.

Identifier: HP:0001800
Synonyms: Underdeveloped toenails
Parent terms: is a Small nail; is a Aplastic/hypoplastic toenail
Child terms with annotated genes: Hypoplastic fifth toenail (18)

Genes with this phenotype in their diseases (66):
- AFF4 (ALF transcription elongation factor 4): Cognitive impairment-coarse facies-heart defects-obesity-pulmonary involvement-short stature-skeletal dysplasia syndrome (ORPHA:444077, occasional)
- ATP6V1B2 (ATPase H+ transporting V1 subunit B2): Autosomal dominant deafness-onychodystrophy syndrome (ORPHA:79499, occasional)
- BAZ1B (bromodomain adjacent to zinc finger domain 1B): Williams syndrome (ORPHA:904, frequent)
- BUD23 (BUD23 rRNA methyltransferase and ribosome maturation factor): Williams syndrome (ORPHA:904, frequent)
- CLIP2 (CAP-Gly domain containing linker protein 2): Williams syndrome (ORPHA:904, frequent)
- COL11A1 (collagen type XI alpha 1 chain): fibrochondrogenesis 1 (OMIM:228520)
- CPT2 (carnitine palmitoyltransferase 2): carnitine palmitoyl transferase II deficiency, neonatal form (OMIM:608836)
- CTNNB1 (catenin beta 1): Acrofacial dysostosis, Weyers type (ORPHA:952, very frequent)
- DLL4 (delta like canonical Notch ligand 4): Adams-Oliver syndrome 6 (OMIM:616589, 1/23)
- DNAJC30 (DnaJ heat shock protein family (Hsp40) member C30): Williams syndrome (ORPHA:904, frequent)
- DPH1 (diphthamide biosynthesis 1): developmental delay with short stature, dysmorphic facial features, and sparse hair 1 (OMIM:616901, 3/8); Craniofacial dysplasia-short stature-ectodermal anomalies-intellectual disability syndrome (ORPHA:459061, frequent)
- DPH2 (diphthamide biosynthesis 2): Craniofacial dysplasia-short stature-ectodermal anomalies-intellectual disability syndrome (ORPHA:459061, frequent)
- DYNC2LI1 (dynein cytoplasmic 2 light intermediate chain 1): Ellis-Van Creveld syndrome (ORPHA:289, very frequent)
- EBF3 (EBF transcription factor 3): Distal deletion 10q syndrome (ORPHA:96148, very rare)
- EIF4H (eukaryotic translation initiation factor 4H): Williams syndrome (ORPHA:904, frequent)
- EIF5A (eukaryotic translation initiation factor 5A): Faundes-Banka syndrome (OMIM:619376, 1/7)
- ELN (elastin): Williams syndrome (ORPHA:904, frequent)
- EOGT (EGF domain specific O-linked N-acetylglucosamine transferase): Adams-Oliver syndrome 4 (OMIM:615297, 2/5)
- EVC (EvC ciliary complex subunit 1): Ellis-Van Creveld syndrome (ORPHA:289, very frequent); Acrofacial dysostosis, Weyers type (ORPHA:952, very frequent)
- EVC2 (EvC ciliary complex subunit 2): Ellis-Van Creveld syndrome (ORPHA:289, very frequent); Acrofacial dysostosis, Weyers type (ORPHA:952, very frequent)
- EZH2 (enhancer of zeste 2 polycomb repressive complex 2 subunit): Weaver syndrome (ORPHA:3447, very frequent)
- FGFR1 (fibroblast growth factor receptor 1): osteoglophonic dysplasia (OMIM:166250)
- FKBP6 (FKBP prolyl isomerase family member 6 (inactive)): Williams syndrome (ORPHA:904, frequent)
- FTO (FTO alpha-ketoglutarate dependent dioxygenase): lethal polymalformative syndrome, Boissel type (OMIM:612938, 6/6)
- GLI1 (GLI family zinc finger 1): Ellis-Van Creveld syndrome (ORPHA:289, very frequent)
- GTF2I (general transcription factor IIi): Williams syndrome (ORPHA:904, frequent)
- GTF2IRD1 (GTF2I repeat domain containing 1): Williams syndrome (ORPHA:904, frequent)
- GTF2IRD2 (GTF2I repeat domain containing 2): Williams syndrome (ORPHA:904, frequent)
- HRAS (HRas proto-oncogene, GTPase): Costello syndrome (ORPHA:3071, frequent)
- INPPL1 (inositol polyphosphate phosphatase like 1): Schneckenbecken dysplasia (ORPHA:3144, frequent)
- KDM1A (lysine demethylase 1A): palatal anomalies-widely spaced teeth-facial dysmorphism-developmental delay syndrome (OMIM:616728, 2/3); Palatal anomalies-widely spaced teeth-facial dysmorphism-developmental delay syndrome (ORPHA:477993, occasional)
- LIMK1 (LIM domain kinase 1): Williams syndrome (ORPHA:904, frequent)
- METTL27 (methyltransferase like 27): Williams syndrome (ORPHA:904, frequent)
- MSX1 (msh homeobox 1): Hypodontia-dysplasia of nails syndrome (ORPHA:2228, very frequent)
- NCF1 (neutrophil cytosolic factor 1): Williams syndrome (ORPHA:904, frequent)
- NECTIN4 (nectin cell adhesion molecule 4): ectodermal dysplasia-syndactyly syndrome 1 (OMIM:613573)
- NOTCH1 (notch receptor 1): Adams-Oliver syndrome 5 (OMIM:616028, 1/6)
- NSD1 (nuclear receptor binding SET domain protein 1): Weaver syndrome (ORPHA:3447, very frequent)
- ODC1 (ornithine decarboxylase 1): Global developmental delay-alopecia-macrocephaly-facial dysmorphism-structural brain anomalies syndrome (ORPHA:544488, occasional)
- PIGF (phosphatidylinositol glycan anchor biosynthesis class F): onychodystrophy, osteodystrophy, impaired intellectual development, and seizures syndrome (OMIM:619356, 2/2)
- POLR1A (RNA polymerase I subunit A): acrofacial dysostosis Cincinnati type (OMIM:616462, 1/1)
- PPP1CB (protein phosphatase 1 catalytic subunit beta): Noonan syndrome-like disorder with loose anagen hair (ORPHA:2701, occasional)
- PRKACA (protein kinase cAMP-activated catalytic subunit alpha): Ellis-Van Creveld syndrome (ORPHA:289, very frequent)
- PRKACB (protein kinase cAMP-activated catalytic subunit beta): Ellis-Van Creveld syndrome (ORPHA:289, very frequent)
- PTBP1 (polypyrimidine tract binding protein 1): STAD syndrome (OMIM:621495, 2/2)
- RFC2 (replication factor C subunit 2): Williams syndrome (ORPHA:904, frequent)
- RIPK4 (receptor interacting serine/threonine kinase 4): Bartsocas-Papas syndrome (ORPHA:1234, very frequent)
- SCO2 (synthesis of cytochrome C oxidase 2): cardioencephalomyopathy, fatal infantile, due to cytochrome c oxidase deficiency 1 (OMIM:604377, 1/3)
- SHANK3 (SH3 and multiple ankyrin repeat domains 3): Phelan-McDermid syndrome (OMIM:606232, frequent)
- SHOC2 (SHOC2 leucine rich repeat scaffold protein): Noonan syndrome-like disorder with loose anagen hair (ORPHA:2701, occasional)
- SLC35D1 (solute carrier family 35 member D1): Schneckenbecken dysplasia (ORPHA:3144, frequent)
- SMARCE1 (SWI/SNF related BAF chromatin remodeling complex subunit E1): Coffin-Siris syndrome 5 (OMIM:616938)
- STX1A (syntaxin 1A): Williams syndrome (ORPHA:904, frequent)
- SUZ12 (SUZ12 polycomb repressive complex 2 subunit): Weaver syndrome (ORPHA:3447, very frequent)
- TBC1D24 (TBC1 domain family member 24): DOORS syndrome (OMIM:220500, 31/31)
- TBL2 (transducin beta like 2): Williams syndrome (ORPHA:904, frequent)
- TBX3 (T-box transcription factor 3): Ulnar-mammary syndrome (ORPHA:3138, occasional)
- TBX4 (T-box transcription factor 4): Familial clubfoot due to 17q23.1q23.2 microduplication (ORPHA:238578, occasional)
- TCTN3 (tectonic family member 3): Orofaciodigital syndrome type 4 (ORPHA:2753, occasional)
- TELO2 (telomere maintenance 2): TELO2-related intellectual disability-neurodevelopmental disorder (ORPHA:488642, occasional)
- TMEM270 (transmembrane protein 270): Williams syndrome (ORPHA:904, frequent)
- UBAP2L (ubiquitin associated protein 2 like): neurodevelopmental disorder with impaired language, behavioral abnormalities, and dysmorphic facies (OMIM:620494, 2/2)
- VPS37D (VPS37D subunit of ESCRT-I): Williams syndrome (ORPHA:904, frequent)
- WLS (Wnt ligand secretion mediator): Zaki syndrome (OMIM:619648, 2/8)
- ZIC3 (Zic family zinc finger 3): heterotaxy, visceral, 1, X-linked (OMIM:306955, 1/2)
- ZMYM2 (zinc finger MYM-type containing 2): neurodevelopmental-craniofacial syndrome with variable renal and cardiac abnormalities (OMIM:619522, 1/19)

Further genes annotated to more specific terms (16):
DPF2, HOXA13, SOX4, SMARCD1, ARID1B, ARID1A, MED16, KRT5, SMARCC2, PPP2R5D, SMARCA4, SOX11, SMARCB1, ARID2, SET, DOT1L
